Organism: Homo sapiens
Source: ChEA3 tissue library, osteoblast
Content: genes co-expressed with the factor in samples of this tissue

Co-expressed genes (300):
AURKAIP1, ISG15, COPE, BABAM1, COX8A, MRPL12, PSMB3, COMMD4, NUBP2, GFER, RPS15, PRELID1, POLR2F, MRPL43, PSME2, POLR2J4, NDUFS8, MRPL28, ATP5MC1, ATP5MC2, MRPS11, CDKN2A, SNRPD2, GSTP1, CHCHD2,
NAXE, GAMT, MRPL2, NOL12, SCNM1, EIF3G, RPUSD3, UBE2S, PSMB6, RPL36, MRPS34, RPS16, RPLP2, MIF, MRPS12, NDUFAF3, PGP, AP2S1, COX5A, FAM241B, MACROD1, UBALD2, DTYMK, ELP5, ZMAT5,
COX4I1, MRPS24, SSNA1, CUTA, RPL29, NHP2, EMC9, FBL, UBXN1, MRPL52, DNPH1, XTBD1, CYC1, MRPL21, FAU, NDUFB10, ATP5MG, NME2, ARL6IP4, PQBP1, STRA13, RPS6KB2, IFI27, TUSC2, PSMB4,
EXOSC5, PAFAH1B3, PHPT1, GADD45GIP1, APOC1, RPS29, SNRPC, AC010970.2, PFDN5, TRMT112, NME1, SAC3D1, COX5B, MRPL22, MYL6B, NAA10, RGS10, EEF1D, ZNF511, CENPM, PHF5A, MZT2B, PRDX2, RPS11, PIH1D1,
ISG20, NDUFB11, ATP5F1D, NDUFS7, SCAND1, NOSIP, ETFB, MRPL41, NCBP2AS2, NT5C, RPS21, SUPT4H1, DCTN3, GEMIN7, PTTG1, RPL35A, POLR2I, RNF5, MRPL16, ELOB, COX6A1, ASRGL1, ATP5MF, STOML2, LSM4,
MRPL11, NDUFA11, LYRM4, ANAPC15, DEFA1, DOHH, SLC50A1, DGCR6L, RND2, MVB12A, MRPS7, GPSM3, PLAAT4, NDUFA13, DCXR, RPS10, DGUOK, PSMA6, COMMD1, TRAPPC2L, RPL18A, BCL2L12, UQCRQ, RPL35, RNF181,
RPL24, MEA1, PDRG1, UQCC3, LGALS1, POLR2H, C19orf48P, GET3, BID, MZT2A, NDUFA3, BAD, PHB1, TIMM17B, SF3B5, FDXR, RPS18, MRPL23, AIP, PNKD, MTFP1, UFD1, PRR13, CUEDC2, MRPL46,
COQ6, VAMP5, UQCC2, MRPS23, PHF19, C19orf53, CKS1B, ECI1, MRPS26, BCAS4, LCE1B, MIEN1, RPL19, CISD3, SPRYD4, RNF25, PSMD4, SNU13, MRPL14, ERH, GALK1, SNRPB, OTUB1, COA4, NDUFB9,
MRPS15, APRT, RPL37A, C1QBP, POLR2L, PSMC5, RPL12, NEDD8, HIGD2A, PEX39, SLX9, OASL, ECSCR, PDE6G, RPL38, IDH3G, STARD10, BRMS1, PSMB10, COA3, RPP25L, ISY1, DCTPP1, PPIH, ENHO,
CIB2, NTHL1, RPL27, HINT2, PSMD9, AURKA, NDUFA8, TSFM, TMEM18, RPL18, C1orf35, HSCB, ORC6, RPL23AP42, TRAPPC5, MRPS18A, RPSA, RPL8, THAP7, CCDC63, RNASEH2C, POLR3G, PRDX5, MRPL54, PHKG2,
TMEM106C, CHMP5, RNASEH2A, CENPV, SIVA1, HSBP1, KHDC1, RANGRF, PAM16, POP7, RPL13A, NDRG2, EIF3K, TMSB10, LENG1, PSMB8, NDUFS6, RPL15, PARL, MRPL48, COMMD9, ATP5MC3, TOMM6, MICOS13, ECHS1,
RP11-465B22.3, FSD1, NABP2, LAS1L, RPS28, UQCRH, RPLP1, CCDC51, CIAO2A, RGS14, STX8, RPS7, METTL26, NDUFB7, PSMA2, SDHAF1, LIN37, NDUFV2, RANBP1, CFAP20, HAUS1, AC012314.1, AC012314.2, AC012314.3, AC012314.4

Transcription factor: PIN1 (peptidylprolyl cis/trans isomerase, NIMA-interacting 1)
